# VIIIB, right, paravermis

Organism: Homo sapiens
Source: Harmonizome dataset Allen Brain Atlas Adult Human Brain Tissue Gene Expression Profiles
Set type: tissue
Association: gene-tissue associations by differential expression of gene across tissues
Measurement: gene expression by microarray

High expression (1640):
ZNF581 PAF1 GRWD1 SLC46A2 KLHL28 ATXN7 BMP1 THPO ZNF90 ZBTB39 TAS2R31 KCNK9 GJA5 LRTM3 NSD1 EN2 KRTAP5-3 ZNF136 ZNF611 SULT1A3 HMCN2 FBXL6 ELK3 DAB1 ZSWIM9
H2AC8 SSU72L6 PRSS38 TAS2R20 PKD1P1 LRWD1 JRK PURB ELOVL3 ACTR5 HNRNPU VHLL FLJ20712 ZNF556 ZNF398 NRIP2 TRIM68 COL19A1 IGDCC3 COX19 SRGAP2 SSH1 UGT2B15 ZNF468 PDXDC1
ZNF578 LIN52 TMEM185A RRAGD CDK13 CD70 TAS2R43 MORN1 ALKBH4 NTF3 C2CD3 PHKA2 KIAA1614 ATN1 PCDHGC4 OR1F1 PCDHGB4 NMUR1 DEGS2 KIRREL3-AS3 SAC3D1 HECTD4 NRDE2 PRKRIP1 FANCD2
DAND5 ZNF534 SLC66A1 ZBTB10 SPRY3 LOC100129478 ZNF876P CA9 TMEM51 MBTPS2 PRRT4 PDXDC2P CYP2C18 SPDYE2B LRFN1 LOC728175 PIAS4 COL27A1 LGALS13 DGKD TAS2R19 ZNF296 CACNA1A FYB2 SEC31B
GLE1 ZNF256 SPAM1 PLEKHM1 ASXL2 CYB561D1 SLC37A1 FOXD3 UPF1 TEP1 XRN2 CLVS2 RASGEF1C SSTR5 ZNF500 ZNF544 OR4F21 MCM2 SSH3 SLC36A1 KLC4 MSL2 LOC283588 RPH3AL FIMP1
CXXC5 LINC02145 AMER3 RBM12 KDM4D H3C15 SYCE2 LCN8 MAPKBP1 PRCD RANBP10 BNIPL KCTD5 EPHB1 ZNF16 SLC37A3 SYNE2 MTNR1A RALGPS1 STAG3L2 CECR2 ZNF563 SCAND2P CPT1B CELA1
DCAF15 USP45 UBR4 XKR7 PAX7 MTCL2 CAPN10 PKMYT1 ARSJ H2AC25 TRRAP TLR9 NPBWR2 LOC100287728 MED7 TRABD2B CABIN1 KLRG1 SLC10A2 POM121L1P UNKL PCDHAC1 ELAVL3 TSC1 LCE2C
SLC35G4 PDE3B LOC100130093 HSD11B2 COLEC10 RUNX1T1 TPRN ALDH1L2 PRR11 NRG2 CHAMP1 ZNF845 ADORA2A-AS1 HDAC10 ZNF134 CLIP1 ZNF318 SLC22A5 ZNF782 TMEM63C FUT4 TRIM3 TRAPPC9 MAB21L1 MTHFD1L
ZNF800 MMP24 GALNT5 VPS37D BICD1 LCE1F H3C1 KCNK12 FBXL22 SHF GTF2E2 ZGLP1 PCDHA11 ZNF549 APAF1 CDK9 KRTAP10-3 ASMTL-AS1 CROCC SMC1A DCAF8L1 FARP2 PGBD3 CCDC183 GNL3L
WHR1 TRDMT1 KLF11 OR13J1 SH2B2 SEPTIN12 SPATA7 XRCC3 FANCG GCOM1 LINC01128 EZH1 ACAP1 ZNF491 PHOSPHO2 SLC22A31 ARID3C TMEM259 ZNF620 IQSEC3 FOXO3 EYA3 TNRC18 RAD52 CCDC142
ZKSCAN8 LINC01556 IRF6 DND1P1 PPARGC1B BRF1 PRR5-ARHGAP8 ABCA11P CPLANE1 CAMK2N2 ZNF324 FUT2 GBGT1 EPHA1 NAA35 TMEM229B LNX2 SP4 ABLIM1 TGFBRAP1 SLC5A5 MAB21L4 ZNF559 CHTF18 KRTAP4-2
KRTAP5-11 ZNF416 RBFOX2 C16orf90 IMMP1L MIR4453HG SEPTIN14 PPY2P RAD9A ANKRD11 NR6A1 COQ8A PDCD11 LRRC37A4P H2BC5 KHDC3L ZNF177 OTOP3 ZNF320 SPTBN4 SKI ZNF543 MED12 NSD3 PKD1
LOC100130285 CCNJ DUBR ZNF772 TNFRSF25 COL6A1 MTSS1 ZNF789 MYD88 GRM6 IQCN NUP85 CES2 ZNF552 CCL27 LIG3 PCDHA13 ZIK1 ABCB9 CMTM7 CTNNBIP1 TIAL1 PRDM10 INPP5B UBTD2
PCIF1 BAHCC1 LOC727916 GRIN2C DAB2IP NPR2 LRRC26 MED18 LRRC37A17P SEBOX CEP128 RHPN2P1 MACROH2A1 NPEPL1 CCDC185 KRTAP21-2 ANP32A-IT1 PCDHA9 RPL13P5 TTC7B RCOR3 WDR18 CUTALP NFATC3 LRRC45
ZP1 CSNK1G2 KDM4B ZNF600 ZNF454 AMH TMPRSS7 GADD45G VESTAR PAG1 CBFA2T3 UTY H2AC16 LOC100133131 ZSCAN23 EXOSC6 RNF152 ZNF618 WDR90 QSOX2 KRT33B HS3ST1 VTN TSPAN4 CYAT1
ZNF415 GCNT1 CDH22 ZNF773 ZNF202 FUT1 COL11A2 PLVAP CTRL RNF170 NKAIN1 TLX3 ZNF653 TMCO2 PRR16 MAU2 PIP5KL1 TSPO2 PKNOX1 RNF212 SFI1 ANKLE1 SYNGR1 POLQ ZNF426
ABLIM3 JMJD7-PLA2G4B PRAC1 IRF1 MIS18A FLJ45513 AMIGO1 CHRND CERKL ZNF562 TNK1 TSTD3P ZNF702P CCDC120 KLHL17 DTX1 CCDC116 REEP2 GUSB TIGD5 ARMS2 MAMDC4 NUP188 DBP SNRNP35
CDYL2 SLC2A8 SPTB TPM4 NYNRIN ZCCHC14 RNF144A MUC5AC GIGYF1 H2BC15 HNRNPUL1 SYTL1 ZNF574 CEP85L URI1 KRTAP19-1 TIGD3 MAVS RC3H2 PPM1B ERVW-1 ZNF253 HS3ST3B1 N4BP1 SLC6A7
LINC02210 GAREM1 TAFAZZIN RNF168 PCARE AFAP1 HEXD PRR35 NANOG WDR25 SMYD4 H3C11 KLC3 L3HYPDH MTF2 CSNK2A3 ACP7 ZNF3 KDM5C ZIC5 ZNF394 TMEM102 TAS2R30 IGFALS LOC202181
NT5C1A LHX1 TTTY10 VPS13B KDM8 RPS15A SLC26A2 LOC391322 FCRL6 GCN1 TAS2R14 USF3 MED26 STK11 GFRA4 AP2A2 TRAF2 MUTYH RPRD2 MAPK7 CNNM4 SDHAP1 CKMT1B SPRR3 ZNF417
NHLRC4 LINC00926 ARID3A JARID2 LOC100128398 CPN2 DGKG CDC7 ZNF137P ZBTB6 ANKRD13B SLC13A2 BARHL2 OBSL1 PPM1D ZNF843 LNPEP SPON2 PEAR1 DENND5B ZNF414 ZNF792 CENPT CYGB PILRA
FANCC ZNF350 MDGA1 NPDC1 ZNF529 TMEM198B WDFY3 ZNF704 ZSCAN22 FAM182A KRTAP10-1 SP2 SOCS1 PAX5 GRAMD1B KRTAP4-5 EGR4 WDSUB1 ZNF700 TRIM72 CBLN3 ADAMTS16 PNRC1 FHIP2A ITFG2
PDZD7 TRIR GIPC3 GPR135 FAAH2 PPP1R35 H4C13 RASIP1 VRK3 TMEM145 CDH15 RHOT2 SETX EBF1 PANX2 RNPEP EHMT1 ZNF616 AS3MT R3HCC1L ILKAP ZNF445 RNF207 RASSF7 FASN
PRSS33 LYN SRRM3 SRGAP3 TRIM74 ZNF641 GPR35 NEU2 IL17RE ZNF154 NPIPA5 METTL22 DCP2 ZCCHC4 MGA ZNF699 ORAI2 MKNK1 MGAT1 TELO2 ACAP3 TOE1 LRIT2 CYP1A2 ZNF429
ZSWIM3 SLC22A14 MYH14 MLLT10 TBC1D3P5 KRT19 NAA40 CSTF2 TOR2A CCDC154 KRTAP21-1 HPDL RCE1 PARL ZNF346 LMNB1 RLN3 U2AF2 GRAMD1A POLR1B TET3 SH2D4A EEF2 ARID1A OR5A2
SYCN FLJ33534 KLKB1 NME6 RNF34 ZNF519 KCTD14 FAM50B ST3GAL2 H4C14 SPNS1 UPK3B PRSS3P2 ITPRIPL1 ZNF354C ZNF274 ZNF625 TSC2 RHBG FGD1 HELLS ZNF550 RAE1 SULT1A2 MAN2C1
TAF6L SFXN3 MTG2 RFX7 SNRNP70 DIP2A THSD1 CCDC144NL GGT6 TMEM266 ANKK1 KCNK10 CRTC1 MTMR3 TRIT1 ZNF662 UNCX CNOT3 ZBTB46 GPR173 AQP7 PRG3 ABHD14B MAP3K3 PMS2P9
UCK1 ZP2 SLCO6A1 ZCCHC3 CTDSPL2 NFKBID YJU2 DGCR5 THOP1 CDC34 OGA MED25 PRP4K INO80E SETD1B SLC7A5P2 AGO4 BOC MOV10L1 NAXD APBA3 MIGA2 SUFU MACO1 MTNAP1
SLC25A34 HSPB2 CAPN7 SCNN1G SNHG1 CYP2R1 SLC25A42 SERTAD3 LATS1 DCAF16 SIDT1 MDC1 ZNF841 ZNF781 TNRC6C ZNF768 RPS11 MSRA CA1 GFOD1 ZNRF2 ZNF525 AMMECR1L UBE2I DISP2
TTC16 LOC729409 TOP3A DOK7 KLHL26 CDON GTF3C1 ZNF385D TUBGCP6 CTU1 ACSM2B CREBBP C1orf74 TTTY15 RYR1 NPIPA3 EEF1A2 PCDHGB7 PSMB11 WAC NACAD OBSCN TSTD2 PCDHGA5 PLGLB2
CDH18 PCDHA5 FADS6 RPS6KL1 MAP3K2 NPRL3 MTMR8 ZNF8 H2AC4 IGLL1 LOC346329 PDE9A MGRN1 ADAMTS5 SPAG4 APPBP2 EDC3 ZNF767P PCDHA1 CSNK2A1 NCK2 STX5 NXPH4 GOSR1 FOXH1
SPATA6L ZNF536 TNIP3 EPS8L2 MAML3 LOC100288315 SMARCC2 ROR1 SMG1P7 LOC171391 UNC80 SLC41A1 DNASE1L2 OR5T2 UNC45A KCNA3 KCNC1 CCDC22 TPTE2P1 PIGZ GUSBP3 ZNF784 GPR158 THAP7 STAG3L1
POLD1 NKX2-6 EZH2 BTG1 LZTR1 SH3GL2 LOXL2 TENM1 RNF103 RELN LINC00921 SEMA6C RPAP2 PIAS3 LOC643201 KRTAP4-4 JUP ZNF780A THAP1 CTSG ZNF493 FAM185A TMEM89 P2RX4 XYLB
SPDYE1 CNKSR1 PLAG1 TRIM46 CHD8 C1orf35 C2orf15 ZNF587 SPDYE3 FAT2 ABL2 KCNJ12 CCDC134 FUT6 MFN1 FGFR1 RTL3 LINC02901 LRRC37BP1 LCOR PGLYRP2 KHNYN ZNF48 FGF14 PVRIG
FBXO25 STRC ANKRD36C RPL13AP5 LRRC37A3 EEF1DP3 CLUHP3 P2RY11 REV3L ATXN7L1 ZNF776 BCAR1 TULP3 GABRD SEL1L3 GPSM1 ZC3H13 ADARB1 ARFGEF3 KRTAP1-4 CHN2 ODF4 ALDH16A1 ERCC6L2 SPPL2B
MYO1C SLC52A2 UBE2C TSEN54 ATF1 GJC1 AGO1 NDUFB11 PRLH FIGNL2 FCSK RMND1 NFIX TGS1 POLDIP3 ADAMTS2 TEPSIN GAL3ST3 PRR15L PCDHGC3 HOXD9 MBLAC1 ST7L LOC646670 CICP26
SMCR8 TAB1 NALF2 LOC729915 MROH1 MTCL1 IRF2BP1 NFIC MCM3AP-AS1 CDH7 HSD3B7 ZNF813 APBB3 SEZ6 SCNN1D GFRA3 ILDR1 LINC00304 ANKZF1 SLC26A1 RARS2 NKX2-1 TRIM65 SHARPIN LOC100128361
LAMA5 VARS2 AGO2 LRCH1 F2R SPIRE1 LAMC1 ZBTB5 RBM33 ZNF287 FNDC5 MGC27345 SLC15A4 GRIK2 EMC9 WTIP ANKH CADM3 MTA1 PDCD6IPP2 FANCA PCK2 CARD19 DIDO1 C20orf204
LYSET NUPR2 OSGEP TRABD LOC730153 ZNF827 ATP6V0A2 SIGMAR1 ARHGEF33 TTTY14 MIA BRWD3 SMN2 VN1R1 ZNF526 PAGR1 POP1 HDHD5 OXCT2 PXN MC1R GMEB2 MCM5 PRSS22 STK31
ESPNL ABCA7 VWA5B1 PSPN INTS15 RPL8 IL16 MC3R PRRT2 TTTY6B NRXN2 TEX38 GRM4 ING3 TEX10 SMG1 GBF1 RDH5 PKN1 PROKR2 GPRC5C CHD7 METTL25 CCDC71 MLXIP
RDH13 CA8 ZNF37BP PRH1 KAT6A H1-2 PNPLA2 CERS5 ZNF446 SEPTIN9 SMARCB1 POLL ATL2 TBC1D22B NPAS4 BTN2A2 TRIP13 H2BC8 BRCC3 PLA2G2C MATCAP1 CEP76 TARBP2 CLDN9 H3C6
TAS2R45 PURA POPDC2 TONSL ORC6 LOC283683 BRICD5 UBASH3B SPINK6 TRIM13 OR5B21 AFF3 LOC253842 WASH2P PHRF1 MZF1 LOC649305 PEX6 GYS1 SSU72 H1-10 JMJD7 ZNF395 KCTD11 NCOR1
DLST ITPKC ZNF382 USP22 ZNF623 RABGAP1L USPL1 PLEKHG5 DPF3 RMP64 CACNA1B RECQL4 GPR153 INAFM1 ETV2 NPFF MMP9 GJB5 MIR9-3HG ZNF219 CKAP2 SEC22A FSCN3 MOGS GRK4
ASPSCR1 PMS2P4 PPFIA4 RPUSD3 ATF7IP CMTM2 IGSF9B CCNF BCL7A TLE2 PLCH2 GFOD2 RPL23AP32 KLHL3 CRTC2 NHERF1 RHOD SPTBN5 SRRM4 P3H3 KLHL18 EXOSC10 NPIPB4 SLC38A10 ERGIC1
ADRM1 METTL27 OTX2 RPL13AP6 C4BPB LOC100133920 PRKCZ CELF4 CYP2A13 NCR3 DDHD1 FBXO31 ZNF30 ZNF317 DHRS1 PPOX NPIPB15 CLK2P1 TBCK TBC1D16 KLC2 MINAR1 HGFAC C1orf220 SETMAR
LOC100287525 RALGAPA2 B4GALT5 BICRAL DMPK ZNF786 ZRSR2 NCOA1 NUP210 TIGD2 PLCXD1 ELMOD3 COL5A1 CLEC16A KMT2A GRID2 MORC2-AS1 RPP14 NDUFB2-AS1 SLITRK4 KCND3 CDPF1 ZNF83 INPP4A RUFY2
IPO9 PLA2G15 LINC01000 OR4X1 FSCN2 KRTAP20-2 IFITM10 DNMT3B GPATCH8 EXOSC2 LONRF3 KLF13 KRI1 ZNF566 ZNF524 ZNF665 WRNIP1 SH2D6 NSFP1 RPRD1B SLC35A3 DND1P2 SPEM2 ORM1 GTF2H4
GPR150 C12orf56 SEMA4G BCL2L1 PRC1 HIVEP3 TRMT6 OGFOD2 TRIM67 UNG PPIEL CCR9 SNHG7 INCENP LENG9 TMEM132E COG3 MB21D2 CBY3 TEAD4 HIRA LOC220729 NUBP2 ZNF551 ZBTB18
ZNF77 PGP LARP1BP1 ZNF573 FAM222B TAS2R13 EPG5 ZNF335 SF1 GPR83 MLLT6 CPAP YEATS2 ANKS6 ARID3B COMMD2 SFRP5 STK11IP DDX19B ZNF821 ANKRD49 GON4L ESPN RNF122 LINC00115
STEAP3 DHDDS FRMD8 BIVM GPR107 STAC3 RBP2 TAF15 H2AC13 SZT2 GPRIN3 BIRC6 RSBN1L BLTP3A TAS2R46 ABTB1 C10orf95 DECR2 TFB2M EHD1 MBD6 POLB SYBU GDPD3 URGCP
MAGEA8 TFAP2E FAM222A-AS1 NISCH RAB37 AFG3L1P E4F1 CNNM3 ATP6V0E2 TMEM184A GLCE ZNRF2P1 SLC39A2 NIBAN3 SYNGR4 RAD54L2 LCE2A PRSS27 TOP6BL SH3BP5 STAG1 ZDHHC18 FBXW4P1 FMNL3 ANKRD13D
GALNT12 MPP3 PIK3R3 LINC00324 PTCH2 ZNF585A DGCR8 BMS1P20 ZFP2 CHST4 ZNF816 CATSPERQ CRIPAK ACTL9 KLK3 ZNF706 SLAMF8 FAM167B DYNAP AMT ZNF418 SHANK3 RABL6 CELF5 CEP131
PUS10 KASH5 ST8SIA5 FAAP100 RRAD RPL18AP3 IKBKB STARD10 C1orf159 CLDN3 MFSD6L ZNF383 ZNF689 RSAD1 TAPBP CCDC138 BBC3 VASH1 LOC199882 DLK2 XKR6 P3H4 ZIC4 SPEN ZNF148
H2BC26 CATSPER2 PLCB3 PAX6 SNAI2 SULT1A1 DCXR COL4A1 RDM1 EIF2B3 DESI2 H4C2 PRAG1 ZC3H18 CDKN1B MGAT4B FBXO17 C9orf50 SLC26A10P ZNF655 ELK4 MCPH1 WFDC10A TLCD3A CORO2A
SPACA6 KRTAP5-4 MRPL45 ANKRD6 GNG13 LINC00615 COQ8B XAB2 ZBTB35 RAB33B SLC38A7 ADAT3 ATP13A1 LRFN4 NUTM2D GUSBP2 TBC1D31 GPR137C CATSPER2P1 SDHA SPSB2 CAMSAP3 NR2C1 PERP ICE2
ZFAT DIXDC1 MYT1 EIF3LP3 TBC1D9 DCAF10 FOXM1 UPP1 ZNF180 MOSPD3 ZNF132 BGLAP RNF43 MCRIP2 COG7 FASTKD5 CRIP3 FGFRL1 RBM10 ZNF197 SFTPA1 GATD1 NYAP1 ITGA2B LOC642661
GRB7 SMPD1 RPS6KA4 ITGA4 ABHD17AP3 LOC392264 ZNF133 NRROS SLC35F4 H1-4 RPS4Y2 BRSK2 KPNA5 CPSF1 POU5F2 CELF1 ABCA5 RNF31 LCE2D NDST2 FAM131B DELE1 LGALSL C11orf52 SUN1
TUBGCP4 PER3 FAM131C TUBA3C IGLL3P KPTN TAF1C RNASEH2A ZNF182 AFAP1L2 THTPA OR2A12 NAE1 PTPN23 PRSS1 KRT31 VHRT WDR62 IFT140 ZNF785 CCDC57 LYZL6 ZNF777 EML5 ZDHHC11
RBM4 SENP1 LUC7L3 WSCD2 PUS7 FASTK IQSEC3P3 RYK FLJ42627 MCF2L MRM2 PLEKHH3 RNF215 EIF3G MTMR7 COLEC11 AKT2 RIC1 NUP62 HBZ ZNF343 TBL2 KIF20B KRTAP6-2 LIN37
RPS15 GPRC5D GPLD1 SNRPE PILRB PSIP1 RRM2 FGL2 KMT5B CKMT1A MMP7 TFAP2A LOC285074 ADAMTS13 DMTF1 BCOR TMEM238 NOXO1 BCORL1 NUP35 PCDHAC2 INE1 C1QTNF2 ACD C1orf162
ALMS1 EDC4 CELA2B RBM38 TSGA13 KRTAP26-1 KIAA0087 PARD6B NSUN5P1 MUC20 EPB41 TNFRSF18 CHAD SELENOO SHMT1 NPIPB5 AGFG2 ELL IFNLR1 NKIRAS2 YIPF7 FRMD6 IGFBPL1 PPP6R2 LGALS12
NSUN5 ACCS ZNF605 WFIKKN1 LOC440311 FCF1 ZNF44 CAMK4 NFIB H1-0 ZBTB40 ZNF709 SMPDL3B ANKHD1 SCMH1 ZNF576 TRIM26 ISM2 NPIPB8 H2BC10 ARHGAP29 SMDT1 DDX39A GCDH SRCAP
C8orf58 ITIH4 ZNF721 ATP1A4 PCDHB18P HDAC8 ALAS1 RTL5 CTRC LOC100133091 TNPO3 ZNF502 ZBTB7A SMA4 FAAP20 USP9Y NEUROD2 KRTCAP3 FBXO5 PLEKHG7 CCDC88B GSTA1 ABCC8 P4HA3 GLMN
SIRAL2 YY1AP1 NXPH3 POU2F1 ABHD13 PCDHGA12 INHA ZNF583 CHST12 CDAN1 RNF112 CACNB4 SOCS7 CAMKK2 ACTRT1 WDR20 CACTIN EIF3L ALDOC LIM2 VEGFD FAM76B SGCA IL11 ZNF460
ZNF599 SQSTM1 CAPN5 SRSF1 LINC01089 POU2F2 DACT1 TMEM105 WDCP ZNF235 POGZ CSDC2 CHRNA6 PCDHGA3 NOXA1 PGAM2 HNRNPA0 UMPS PDLIM2 ADAM11 CDHR5 RPL37A MAP3K6 GRIK5 TCEANC
PHC1 POLR1H SDF4 MRM3 LOC151174 GPR52 MIER3 SPDL1 MAP3K12 PPAN-P2RY11 PIGG PPP2R5B ZNF829 RPL13A TBC1D17
